# hydroxykynureninuria

Organism: Rattus norvegicus
Source: Rat Genome Database disease ontology annotations
Evidence codes: ISO sequence orthology

An amino acid metabolic disorder characterized by impaired tryptophan metabolism resulting in high urinary excretion of kynurenine, xanthurenic acid and 3-hydroxykynurenine that has material basis in homozygous or compound heterozygous mutation in the KYNU gene on chromosome 2q22.2.

Genes annotated directly (1):
- Kynu (kynureninase): ISO from OMIM; ISO from CTD PMID:17334708; ISO from ClinVar PMID:25741868

Identifier: DOID:0112257
Synonyms: kynureninase deficiency; KYNURENINASE DEFICIENCY, PARTIAL; xanthurenic aciduria
Parent terms: is a autosomal recessive disease; is a amino acid metabolic disorder
